# dendrite morphogenesis

Organism: Danio rerio
Source: FishEnrichr library Phenotype GeneRIF Predicted zscore
Set type: genes predicted for the term from their co-expression with genes already linked to it

Genes (60):
csnk1db, dnaaf4, paqr7b, bmp15, npas4a, clstn1, pknox1.2, grip2a, ppp1r12a, ostn, diaph2, pcdh19, olfm1b, arnt2, zic1, ntrk3a, zic3, septin6, nav3, kcnn1b, six3a, epb41l5, pak1, nsfa, cdc14aa,
ddx46, gphna, mtrex, ttll3, crmp1, plxna2, kcnq3, cntn2, mapk3, npas4l, ift56, tmem67, extl3, pigk, zp3, gsk3ab, foxo6b, asic4a, olfm1a, mos, aurka, foxo3b, synj1, caprin2, kif5aa,
islr2, oc90, fbxw7, apc, lmo4b, alcama, tbcd, dmxl2, msi2b, cdk5r1b
